Organism: Homo sapiens
Source: Enrichr library MAGMA Drugs and Diseases
Set type: genes mapped to variants associated with a trait
Resource: https://github.com/nybell/drugsets/tree/main/DATA/GENESETS

Genes (30):
- DRD1 (dopamine receptor D1)
- HTR2A (5-hydroxytryptamine receptor 2A)
- HTR4 (5-hydroxytryptamine receptor 4)
- ABCB1 (ATP binding cassette subfamily B member 1)
- HTR1B (5-hydroxytryptamine receptor 1B)
- HTR2B (5-hydroxytryptamine receptor 2B)
- SLC29A4 (solute carrier family 29 member 4)
- TPH1 (tryptophan hydroxylase 1)
- FKBP5 (FKBP prolyl isomerase 5)
- REEP5 (receptor accessory protein 5)
- KCNH2 (potassium voltage-gated channel subfamily H member 2)
- PPP1R1B (protein phosphatase 1 regulatory inhibitor subunit 1B)
- CRHR1 (corticotropin releasing hormone receptor 1)
- HTR1A (5-hydroxytryptamine receptor 1A)
- AR (androgen receptor)
- CYP3A5 (cytochrome P450 family 3 subfamily A member 5)
- SLC6A4 (solute carrier family 6 member 4)
- CYP1A2 (cytochrome P450 family 1 subfamily A member 2)
- IGF2 (insulin like growth factor 2)
- AANAT (aralkylamine N-acetyltransferase)
- ATXN2 (ataxin 2)
- SERPINE1 (serpin family E member 1)
- NOS2 (nitric oxide synthase 2)
- GSK3B (glycogen synthase kinase 3 beta)
- ACE (angiotensin I converting enzyme)
- CYP3A4 (cytochrome P450 family 3 subfamily A member 4)
- BDNF (brain derived neurotrophic factor)
- ANO1 (anoctamin 1)
- SRP19 (signal recognition particle 19)
- CYP2D6 (cytochrome P450 family 2 subfamily D member 6 (gene/pseudogene))

Gene set: Bulimia Nervosa
